Organism: Homo sapiens
Source: ChEA3 tissue library, osteoblast
Content: genes co-expressed with the factor in samples of this tissue

Co-expressed genes (300):
PIK3R4, ZXDA, DDI2, CLTC, RELCH, ZNF304, PRDM10, USP38, EXOC8, ZNF81, HECTD1, ZNF623, DNAJC3, CMTR2, MTDH, WDR7, UBR2, ATR, DNAJC13, SETX, ZNF136, PIKFYVE, TRAPPC8, NOTCH2, KIDINS220,
COP1, ANKIB1, TXNRD3, GCC1, ZNF75D, IFT70B, TCAF1P1, IFT70A, ASB7, EXT2, ZNF398, ZNF879, RANBP2, USP34, ZNF491, ZNF615, PLEKHM3, ATG2B, ZNF148, NUFIP2, ARMCX5, MAN1A2, ZNF221, BRD10, ANKRD17,
USP24, SETD7, GAPVD1, ZNF14, ARFGEF2, ASTE1, ZSCAN20, ASH1L, SLC39A9, SKIC3, RP11-113D6.10, TRIP12, ZYG11B, DHX32, STAM, OSBPL8, ZNF573, RAB3GAP2, MAP1A, LEMD3, MED13, SEC31A, ZNF613, MINDY4, ZNF616,
TPP2, MFAP3, ARHGEF11, LRRC37A16P, VPS13D, DMXL2, LNPEP, HEATR5B, TNKS2, ZBTB41, MKLN1, ARHGAP31, PIGN, ZNF570, ZNF229, DNAJC16, TK2, LMTK2, FRS2, ZNF845, AFF4, ATRN, ATP9A, ZNF407, KLHL9,
SLC9A6, USP9X, UBR3, ZBTB43, EFR3A, AP1G1, TMX2P1, CDH11, DOP1A, TRAPPC10, ZFYVE9, BLTP2, TMED10, SCARB2, KLF12, HERC2, UBR5, FKBP9, ZNF112, HMBOX1, ARFGEF1, RP11-23J9.7, SLC71A1, BTBD7, TMTC3,
CAMSAP2, CANX, GNS, DENND5A, TBC1D14, ZNF594, LONP2, EIF2AK3, IDE, MAPK1, VCPIP1, WDR47, BBS12, ZBTB40, ZNF525, UBR1, SLC4A7, ZNF354C, BIRC6, LCA5, TASOR2, ZNF439, WDFY3, PTAR1, UBE4A,
SBNO1, ZNF134, TRAPPC11, ZNF417, TAOK1, AC013264.1, KDM5B, CCSER2, TNKS, ZNF671, DMXL1, ATMIN, SLC30A7, GJA1, MGA, HERC1, JHY, BBS9, LINS1, ZC3H11A, FRMD6, INVS, TTC3, TMEM181, DENND1B,
ZNF558, RP11-507K12.1, SNX30, KDM5A, SEL1L, RAB11FIP2, ZFP30, SMG1, DOCK1, PYGO1, RPS6KC1, THADA, AMOTL1, PDZD8, PRR14L, SPOPL, ZNF324B, ARHGEF12, KMT2C, LMBR1, SNX19, TRIM13, MSANTD4, PARG, SH3GL1P1,
SNX13, RGPD8, DSTYK, ZBTB11, PLEKHA8, MTMR3, EPDR1, ZNF57, MIB1, ZNF41, ANKRD50, INO80D, NUDT16L2P, VPS13B, ZBED6, JAK1, ACAP2, RBM12B, CYP1B1, ZZEF1, CAND1, FNDC3B, KIF27, ZNF607, MAP9,
FER, ATAD2B, CRYBG3, AP4E1, ZNF658, PIK3C2A, ZMYM4, CCNT1, HAPSTR1, NSUN3, DENND4C, BLTP1, ZNF510, ZNF252P, EDEM3, SRPK2, VPS50, STX6, RHOBTB1, SLC35B4, LRP6, FAT1, NCOA2, ZNF542P, KIFAP3,
RLIM, ACOX1, SPTLC2, ZSCAN31, CDK12, RNF216, ZXDB, CASD1, PIP4K2B, EXOC6B, TANGO6, IQGAP1, SPG11, ATP6V1A, RP11-50E11.2, MED23, ZBTB14, TLR6, ZNF17, ZSCAN32, ZNF772, OPA1, TNPO3, TOGARAM1, RAPGEF2,
ZNF624, ZNF776, ZNF566, STXBP5, ZNF12, NSD1, SMARCAD1, KLHL20, CSDE1, ZNF433, TMEM117, NBAS, SATB2, USP46, MACF1, TM9SF2, MPDZ, LAMC1, HYCC1, MSL2, ZCCHC14, PCDHGB3, GSK3B, CEP350, FKBP15

Transcription factor: ZNF132 (zinc finger protein 132)
